Disease: posterior uveitis
Species: Xenopus tropicalis
Database: Alliance of Genome Resources disease annotations
Description: Inflammation of the choroid as well as the retina and vitreous body. Some form of visual disturbance is usually present. The most important characteristics of posterior uveitis are vitreous opacities, choroiditis, and chorioretinitis.
Identifier: DOID:12574
Parent terms: is a panuveitis
Child terms with annotated genes: choroiditis (13); White Dot Syndromes (2)
Evidence codes: IEA electronic annotation

Associated genes (5):
- LOC100497496 (coagulation factor XIII B chain): implicated via orthology, IEA based on CFH (Hsa)
- cfh (complement factor H): implicated via orthology, IEA based on CFH (Hsa)
- ccr2 (chemokine (C-C motif) receptor 2): implicated via orthology, IEA based on CCR2 (Hsa), CCR5 (Hsa)
- svep1l (sushi, von Willebrand factor type A, EGF and pentraxin domain containing 1 like): implicated via orthology, IEA based on CFH (Hsa)
- ccl5 (chemokine (C-C motif) ligand 5): marker via orthology, IEA based on Ccl5 (Rno)

Further genes annotated to more specific terms (10):
col2a1, mhc1-uca, cxcl8a.2, cxcl8b.2, il10, cxcl2, cxcl8a, il6, mhc1-uaa, cfb
